Gene list: KIF14
Species: Homo sapiens
Database: Enrichr library BioPlex 2017
Set type: proteins that physically interact with the named protein or belong to its complex
Resource: http://bioplex.hms.harvard.edu/

Genes (17):
FCGRT PNKD CD68 VSIG2 EPHA1 PACC1 GORASP2 SIGLECL1 KIFBP TNFRSF1A CCDC89 CLMP SPINT2 CA14 EFNB2 TEX28 SCGN
